Organism: Homo sapiens
Source: TransmiR v3, literature

Activated microRNAs (23):
- hsa-let-7f-1: human airway smooth muscle, ChIP; PMID 29455573
- hsa-mir-1290: HEK-293T, Luciferase reporter assay; PMID 32319530
- hsa-mir-132: PMID 21059906, 21892154, 22916239, 25617893, 27294355, 27634380, 21868695, 17994015
- hsa-mir-148a: PMID 26001136
- hsa-mir-15: HEK-293T;amniotic epithelial cells, EMSA, ChIP, Luciferase reporter assay; PMID 30753902
- hsa-mir-15b: feedback loop; HEK-293T;SH-SY5Y, Luciferase reporter assay; PMID 26931521, 37944015
- hsa-mir-16: HEK-293T;amniotic epithelial cells, EMSA, ChIP, Luciferase reporter assay; PMID 30753902
- hsa-mir-200b: HEK-293T, Luciferase reporter assay; PMID 37222520
- hsa-mir-200c: T24, Luciferase reporter assay; PMID 31240993
- hsa-mir-21: PMID 21555366
- hsa-mir-212: PMID 21059906, 21892154, 25617893
- hsa-mir-22: HeLa, ChIP; PMID 34756071
- hsa-mir-23a: PMID 23019365
- hsa-mir-302a: PMID 26472185
- hsa-mir-320a: PMID 26472185
- hsa-mir-335: PMID 23696749
- hsa-mir-373: colon cancer cells, ChIP, Luciferase reporter assay; PMID 32118353, 23857777
- hsa-mir-433: LoVo;RKO, ChIP, Luciferase reporter assay; PMID 30523220
- hsa-mir-520c: Huh7, ChIP, Luciferase reporter assay; PMID 35795482
- hsa-mir-630: PMID 26263387
- hsa-mir-889: HEK-293T, Luciferase reporter assay; PMID 35816613
- hsa-mir-9-1: feedback loop; PMID 23185366, 26091714
- hsa-mir-922: MHCC97L;HEK-293T, ChIP, Luciferase reporter assay; PMID 33786634

Repressed microRNAs (2):
- hsa-mir-181a: bone marrow stromal cell, ChIP, Luciferase reporter assay; PMID 34294046
- hsa-mir-495: A375, Luciferase reporter assay; PMID 36522613

Regulated microRNAs, direction not stated (1):
- hsa-mir-9-2: feedback loop; PMID 20624818

Transcription factor: CREB1 (cAMP responsive element binding protein 1)
